Apathy
Homo sapiens, Enrichr library DisGeNET

Set type: genes associated with a disease
Resource: https://www.disgenet.org

Genes (26):
APOE BDNF C9orf72 CHMP2B COMT DCTN1 DNMT1 GBA1 GM2A GRN HEXA IGFALS JPH3 MAPK8IP3 MAPT PDGFB PRKAR1B PRNP PSEN1 SMARCB1 SOD1 SPAST SQSTM1 TARDBP TBK1
TMEM240
